Organism: Homo sapiens
Source: ChEA3 tissue library, liver
Content: genes co-expressed with the factor in samples of this tissue

Co-expressed genes (300):
LEFTY2, AC011225.1, CER1, RPS26P24, RPL12P3, MROH9, TDRD1, SLAMF8, ADAMDEC1, KRTAP21-2, IL24, RFX8, NODAL, APOD, RP1-43O17.1, FRMD1, GALNT15, RPSAP52, RGS8, SNRPGP1, TGFBI, IL17REL, SHOX2, HILPDA, OLAH,
GAS1, RP11-694I15.7, MMP3, DNM1P38, HAS2, RP11-25L5.2, CASQ2, FBLN7, RPL23AP50, UGT2A2, PIGCP2, PLA2G2D, TTYH1, RP11-395L14.17, ITGA5, NDUFB4P9, RP11-529O20.2, AC073052.1, OCA2, WDR86, OR12D3, SEZ6, DADB-127H9.10, CFAP96, PREX2,
SNORC, ASB11, TSPY18P, TSPY19P, IGKV2-14, LEP, COL7A1, GYG1P2, XXBAC-BPGBPG34I8.2, PTCHD3P2, AC145212.2, PPP1R14C, IGHV3OR16-12, CHI3L2, YY1P2, TRIM50, PBX3, EXOC7P1, RP11-40A7.2, MTND3P1, NRXN2, RP11-104C4.4, ERMN, RP11-478H16.1, RP11-206P5.2,
ENPP7P13, RP11-212D19.4, CSRP3, PRRX1, RP11-168P6.2, MROH8, B4GALNT4, RP11-557C9.3, RP11-378I6.2, AC073621.2, TCF24, RP11-351O2.2, RP11-349G13.1, EEF1AKMT3, RP11-534I8.1, LINGO1, RP11-411B10.4, HELT, GLDN, KIAA1614, BCL6, PPFIA4, DAZ1, POSTN, DCN,
U82695.9, ADTRP, EOGT, CTB-56J15.1, ZNF287, PIWIL2, VEGFA, COL6A2, SLC35E1P1, TRAV35, AC002519.6, RP1-200G19.1, KCTD17, RP13-13A3.1, RP11-478C6.5, KLF7, PLEKHB1, CEP63, AF196972.3, RP11-14C10.2, TMEM95, SETDB1, GCNT1P1, TRAV41, RPL7AP60,
MMP19, OR56B2, OR2H1, SLAMF9, DPP3P2, SLC45A2, TIMP1, SCB-64M4.1, RP1-20N2.7, PPP1R18, ITGA10, GLULP5, RP11-540B6.3, ADGRL4, KRTAP19-8, RP11-6J24.3, MMP13, HOXD4, DAMA-236L13.20, PRAC1, GOLGA6L17P, UCMA, CLMP, AC105052.1, RP11-132M7.2,
AC010967.1, RP11-104C4.2, JCAD, AMELY, AOC2, ETV7, EMP1, CFHR1, RP11-295D4.7, HSPB2, RP1-102E24.6, NPHS2, DNAH10, NBPF14, AF165138.7, MYL2, NRCAM, FAM222A, AC009336.19, RARRES2P8, MROH2B, DPM3, SLC35G4, CALCRL, SNCAIP,
SMTN, KRTAP29-1, MTATP6P25, LRRC38, DUSP26, CPM, AC004022.7, FRG1CP, LAMB1, GABRR3, STAC2, CRYBG3, IRX2-DT, OR11M1P, CFAP141, SLC28A2, GARIN5B, LEFTY1, RP11-98J23.1, RP11-197B12.1, UCN2, ZNF395, EN1, POM121B, MAGIX,
IRX3, SMYD1, TCP10L2, COL6A3, PSMA6P3, RECK, PLEKHA4, NFATC4, SPDYE8, RP11-756P10.7, RPS14P7, SPOCK1, SDCBPP1, CTD-2158P22.1, RP11-529A4.5, ADAM6, AFAP1L1, RP1-20N18.10, DET1, IGIP, WFDC2, ENPP2, KDM3A, PKD2L2, GAPDHP45,
CTXN3, KIF25, OR9I2P, IL1R1, RP11-331O9.2, NYNRIN, KLHL20, LRP3, FLT1, NPIPB8, NIPAL2, MCHR1, RP11-155G14.5, RP5-966M1.5, HTR4, STRA8, SLC25A36P1, HNRNPA1P22, TRAJ13, DACT2, FBXO32, ADPRHL1, ZNF517, ZIC4, VIPAS39,
MAML2, RP11-490D19.8, COL5A1, IMMP1LP1, BMS1P8, MAP10, ASB7, PGLYRP2, SV2B, MYOZ2, ZEB1, YBX1P6, WNT5A, SEMA5A, MEF2AP1, THBS1, KCNJ1, ADAMTS6, NAALADL1, SCOCP1, SCGB2B2, ZIC1, ZNF300, CADPS, FNDC3B,
OVCH2, BPIFB4, ZNF358, RPL21P23, RARRES2, RP11-61L23.2, GABRE, NMNAT1P3, FSD1L, DDX59, BMP1, ABI3BP, POU3F4, CCN4, MNMIP1, NDUFA5P6, VMAC, OTX2P1, CPNE3, RP11-571M6.15, TBX18, POFUT4, PDC, NOG, HSPA12B

Transcription factor: SIM1 (SIM bHLH transcription factor 1)
